GO term: renal tubule morphogenesis
Species: Gallus gallus
Database: Gene Ontology annotations
Description: The process in which the renal tubule is generated by specification of cell fate, through the maintenance of cell polarity, regulated cell proliferation and morphogenetic cell rearrangements, shape changes and growth. A renal tubule is a tube that filters, re-absorbs and secretes substances to rid an organism of waste and to play a role in fluid homeostasis.
Identifier: GO:0061333
Parent terms: is a epithelial tube morphogenesis; part of renal tubule development
Child terms with annotated genes: nephron tubule morphogenesis (24)
Aspect: biological process
Evidence codes: IEA electronic annotation

Genes annotated directly (1):
- COL4A1 (collagen type IV alpha 1 chain): involved in, IEA

Further genes annotated to more specific terms (24):
A0A8V1A7R6, IRX1, WT1, NOG, KLHL3, SOX9, TMEM59L, WNK4, LHX1, HES1, OSR1, TCF21, PAX2, KIF26B, BMP4, GATA3, PKD1, HS3ST3A1, WNT11, GDNF, IRX2, GREM1, LGR4, FGF1
